Organism: Caenorhabditis elegans
Source: WormEnrichr library Coexpression Predicted GO Molecular Function 2018
Set type: genes predicted for the term from their co-expression with genes already linked to it

Genes (88):
- rnp-3 (RRM domain-containing protein)
- snr-1 (Small nuclear ribonucleoprotein Sm D3)
- bath-41 (BTB and MATH domain-containing protein 41)
- saps-1 (Serine/threonine-protein phosphatase 6 regulatory subunit)
- dhfr-1 (Putative dihydrofolate reductase)
- rpb-7 (DNA-directed RNA polymerase II subunit RPB7)
- let-49 (Mediator of RNA polymerase II transcription subunit 7)
- rpb-10 (DNA-directed RNA polymerases I, II, and III subunit RPABC5)
- rpb-6 (putative DNA-directed RNA polymerases I, II, and III subunit RPABC2)
- act-2 (Actin-2)
- orc-2 (Origin recognition complex subunit 2)
- tsp-12 (Tetraspanin-12)
- tipn-1 (Protein TIPIN homolog)
- snap-1 (Alpha-soluble NSF attachment protein;C2H2-type domain-containing protein)
- mdt-18 (Mediator of RNA polymerase II transcription subunit 18)
- ensa-1 (mRNA stability protein)
- unc-108 (Ras-related protein Rab-2)
- oma-1 (CCCH-type zinc finger protein oma-1)
- ran-1 (GTP-binding nuclear protein ran-1)
- pcn-1 (Proliferating cell nuclear antigen)
- rsp-3 (putative splicing factor, arginine/serine-rich 3)
- T07F10.3 (RRM domain-containing protein)
- cyb-3 (G2/mitotic-specific cyclin-B3)
- pmlr-1 (FHA domain-containing protein)
- cdl-1 (Histone RNA hairpin-binding protein)
- his-72 (Histone H3.3 type 2)
- T13F2.2 (Putative RNA polymerase II transcriptional coactivator)
- ceh-21 (Homeobox protein ceh-21)
- Y57G11C.33 (Ras modification protein ERF4)
- cyn-11 (Peptidyl-prolyl cis-trans isomerase 11)
- asd-1 (RRM domain-containing protein)
- mei-1 (Meiotic spindle formation protein mei-1)
- cks-1 (Cyclin-dependent kinases regulatory subunit)
- rsp-6 (putative splicing factor, arginine/serine-rich 6)
- htz-1 (Histone H2A.V)
- ubc-9 (SUMO-conjugating enzyme UBC9)
- anat-1 (N-acetyltransferase domain-containing protein)
- pbs-7 (Proteasome subunit beta)
- ned-8 (Ubiquitin-like protein NEDD8)
- baf-1 (Barrier-to-autointegration factor 1)
- szy-2 (Protein phosphatase inhibitor 2)
- rpb-9 (DNA-directed RNA polymerase II subunit rpb-9)
- dpy-30 (Dosage compensation protein dpy-30)
- elof-1 (Transcription elongation factor 1 homolog)
- ska-1 (SKA complex subunit 1)
- apc-11 (Anaphase-promoting complex subunit 11)
- gnrr-2 (G-protein coupled receptors family 1 profile domain-containing protein)
- rsp-4 (putative splicing factor, arginine/serine-rich 4)
- cfim-1 (Cleavage and polyadenylation specificity factor subunit 5)
- taf-13 (Transcription initiation factor TFIID subunit 13)
- F56F11.4 (AAA+ ATPase domain-containing protein)
- dlc-1 (Dynein light chain 1, cytoplasmic)
- tbb-2 (Tubulin beta-2 chain)
- pbs-2 (Proteasome subunit beta)
- atg-18 (Autophagy-related protein 18)
- ubc-18 (Ubiquitin-conjugating enzyme E2 ubc-18)
- rpb-12 (DNA-directed RNA polymerases I, II, and III subunit RPABC4)
- mxl-1 (Max-like protein 1)
- ari-1.2 (RBR-type E3 ubiquitin transferase)
- sur-6 (Serine/threonine-protein phosphatase 2A regulatory subunit sur-6)
- otub-1 (Ubiquitin thioesterase otubain-like)
- let-70 (Ubiquitin-conjugating enzyme E2 2)
- snrp-3 (U1 small nuclear ribonucleoprotein C)
- rbx-1 (RING-box protein 1)
- rsp-2 (putative splicing factor, arginine/serine-rich 2)
- cgp-1 (GTP-binding protein cgp-1;GTP_EFTU_D3 domain-containing protein)
- cyb-1 (G2/mitotic-specific cyclin-B1)
- rsp-8 (RNA-binding protein;RRM domain-containing protein)
- vps-29 (Vacuolar protein sorting-associated protein 29)
- arx-7 (Actin-related protein 2/3 complex subunit 5)
- rnp-4 (RNA-binding protein rnp-4)
- rpa-2 (Replication protein A C-terminal domain-containing protein)
- ssup-72 (RNA polymerase II subunit A C-terminal domain phosphatase ssup-72)
- rpb-5 (DNA-directed RNA polymerases I, II, and III subunit RPABC1)
- rfc-3 (Replication factor C subunit 3)
- C01G5.5 (NADP-dependent oxidoreductase domain-containing protein)
- ubh-2 (Ubiquitin carboxyl-terminal hydrolase)
- E02H4.6 (non-specific serine/threonine protein kinase)
- ccch-5 (C3H1-type domain-containing protein)
- dscc-1 (Sister chromatid cohesion protein DCC1)
- rbm-22 (Pre-mRNA-splicing factor RBM22)
- str-136 (Serpentine receptor class r-10)
- dvc-1 (DNA-dependent metalloprotease dvc-1)
- snr-5 (putative small nuclear ribonucleoprotein F)
- dpff-1 (Zinc finger protein dpff-1)
- pie-1 (Pharynx and intestine in excess protein 1)
- xpo-2 (Exportin-2;Exportin-2 C-terminal domain-containing protein)
- cyn-10 (Peptidyl-prolyl cis-trans isomerase 10)

Set: ubiquitin-like protein conjugating enzyme activity (GO:0061650)
